Myophosphorylase (PYGM)
Therapeutic Target Database, discontinued target

Gene: PYGM
Synonyms: Glycogen phosphorylase, muscle form; Myophosphorylase
EC number: EC 2.4.1.1
Function: Phosphorylase is an important allosteric enzyme in carbohydrate metabolism. Enzymes from different sources differ in their regulatory mechanisms and in their natural substrates. However, all known phosphorylases share catalytic and structural properties.

Drugs by highest clinical status
Phase 2: Flavopiridol (inhibitor)
Discontinued in Phase 2: PSN357 (modulator)
Discontinued in Phase 1: GSK-1362885 (modulator)
